GO term: dTDP biosynthetic process
Species: Schizosaccharomyces pombe
Database: Gene Ontology annotations
Description: The chemical reactions and pathways resulting in the formation of dTDP, deoxyribosylthymine diphosphate (2'-deoxyribosylthymine5'-diphosphate).
Identifier: GO:0006233
Synonyms: dTDP anabolism; dTDP biosynthesis; dTDP formation; dTDP synthesis
Parent terms: is a pyrimidine deoxyribonucleoside diphosphate biosynthetic process; is a pyrimidine deoxyribonucleotide biosynthetic process; is a dTDP metabolic process
Aspect: biological process
Evidence codes: IBA biological aspect of ancestor; IEA electronic annotation; IGI genetic interaction

Genes annotated directly (1):
- tmp1 (thymidylate kinase Tmp1): involved in, IGI with SGD:S000003818 PMID:1327149; IEA; IBA
